FAM96B
Homo sapiens, Harmonizome dataset Pathway Commons Protein-Protein Interactions

family with sequence similarity 96, member B.  (NCBI Entrez Gene Database, 51647)

Link: http://www.ncbi.nlm.nih.gov/gene/51647
Set type: interacting protein
Association: protein-protein associations from low-throughput or high-throughput protein-protein interaction data
Measurement: association by data aggregation

Genes (90):
ABCE1, BAG5, BRIP1, CAND2, CDC42EP1, CDKAL1, CEP57, CEP76, CETN2, CIAO1, CIAO3, CKMT1A, CNP, CTU1, CTU2, DCP2, DNA2, DNAJB6, DSP, DUSP9, EDC3, EIF3M, EIF5A2, EIF5AL1, ELP2,
ELP3, ELP4, ELP5, ELP6, ERCC2, FBXL5, FMNL2, FMNL3, GGT7, GLRX3, HDDC2, HEATR1, IPO4, IREB2, MAK16, MCM6, MLF2, MMS19, MSL1, MSL2, NTHL1, NUBP1, NUBP2, NUP35, PAXIP1,
PCBP3, PDIA4, PHLDA3, PLAA, PLOD1, PLOD2, POLD1, POLE, PPAT, PPP1CC, PRIM1, PRIM2, RAF1, RANBP6, RTEL1, SKIC8, SLC25A6, SLC30A7, SLFN11, SON, SPIN2A, SUCLA2, TDRD3, TOP3B, TUBB2A,
TYSND1, TYW1, UBA1, UBC, UNC45A, USP4, USPL1, WNK1, YAE1, YWHAB, YWHAE, YWHAG, YWHAZ, ZNF16, ZNF536
